Organism: Homo sapiens
Source: DisGeNET, all sources
Class: Finding

Score 0.3 or more (1):
SLC5A6

Score 0.1 to 0.3 (170):
ABCB7, ACOX1, ACTB, AGA, AKT1, AMELX, ARSA, STS, ATIC, ALDH7A1, ATRX, KIF1A, AVP, BPGM, CA12, CACNA1F, CAV3, SERPINA6, CDH1, CDSN, COL7A1, COX7B, CPOX, NKX2-5, CTNNB1,
CTSD, CYB5A, CYP2A6, CYP2C9, CYP2D6, DCTN1, SLC26A2, F9, FGFR3, FOXI1, FLNA, FMR1, AFF2, FSHB, FSHR, FTL, NR5A1, GATA6, GBE1, GGT1, GH1, GHR, CBLIF, GCLC, GNAI2,
HBA1, HBA2, HBB, HCCS, HGD, HK1, HRAS, HSD17B3, IGF1, KCNJ10, KIT, KRT1, KRT4, RPSA, LHB, MANBA, CHST6, MCM6, MECP2, MPO, MTHFD1, MTHFR, MTR, MTRR, MYH6,
MYH7, NAGLU, SLC11A2, NRAS, OAT, OPCML, PRKN, SLC26A4, PEPD, PEX1, PEX6, PEX7, PEX10, PEX12, PEX13, PEX14, CFP, PGR, PHYH, PIK3CA, PLG, PLOD1, POLA1, POR, PPT1,
PRODH, PSAP, PEX19, PEX2, PEX5, RB1, RPGR, SCN9A, SFTPB, SI, SLC2A1, SLC4A1, SLC6A8, SRD5A2, STK11, TBX1, TP53, TPMT, TPO, TSHB, TSHR, TSPYL1, TYR, UBA1, VLDLR,
XDH, MOGS, ALDH5A1, PLA2G6, PEX3, PEX11B, BCL10, BMP15, PEX16, MYOT, MINPP1, GNE, SPINT2, TXNL4A, GLMN, CHEK2, PLPBP, TMC6, SPIDR, TNPO3, TINF2, SLC17A5, PSMC3IP, SYCP3, RETREG1,
RNF216, NDUFB11, SLC35C1, FLVCR2, PEX26, HR, TEX11, MRPS22, NUP107, SRGAP1, LMF1, WNK1, VKORC1, ANTXR1, MYLK2, NKX2-6, TSEN54, SLC13A5, IFITM5, DUOXA2

Disease: Abnormality of metabolism/homeostasis
UMLS: C4021768
